Organism: Drosophila melanogaster
Source: FlyBase gene groups

Members (7):
z Dsp1 psq grh pho Trl phol

Gene group: Polycomb group recruiters/dna-binding proteins (PCG-DNA)
Identifier: FBgg0000304
